Gene list: MPT_INCREASED_SKIN_PAPILLOMA_INCIDENCE
Species: Mus musculus
Database: MSigDB 2026.2.Mm, tumour phenotype ontology
Description: greater than the expected number of a circumscribed, benign epithelial tumor projecting from the surrounding surface, occurring in a specific population in a given time period
Exact source: MP:0002051

Members (22):
Mapkapk5 Gstp1 Egr1 Aurkb Cyld Atp2a2 Prkca Tnfrsf1a Errfi1 Tnfrsf1b Trp53 Cd34 Atp2c1 Ppard Krt14 Cdk11b Gstp2 Kras Sfn Prkch Paqr3 Krt9
